# transcription elongation by mitochondrial RNA polymerase

Organism: Drosophila melanogaster
Source: Gene Ontology annotations
Aspect: biological process
Evidence codes: IEA electronic annotation

The extension of an RNA molecule after transcription initiation and promoter clearance at mitochondrial promoter by the addition of ribonucleotides catalyzed by a mitchondrial RNA polymerase.

Genes annotated directly (1):
- CG14450 (uncharacterized protein): involved in, IEA

Identifier: GO:0006392
Synonyms: RNA elongation from mitochondrial promoter; transcription elongation from mitochondrial promoter
Parent terms: is a mitochondrial RNA metabolic process; is a DNA-templated transcription elongation; part of mitochondrial transcription
